mitotic G1/S transition checkpoint signaling
Homo sapiens, Gene Ontology annotations

A cell cycle checkpoint that detects and negatively regulates progression from G1 to S phase as part of a mitotic cell cycle.

Identifier: GO:0044819
Synonyms: mitotic G1/S transition checkpoint
Parent terms: is a mitotic cell cycle checkpoint signaling; is a negative regulation of G1/S transition of mitotic cell cycle
Child terms with annotated genes: mitotic G1 DNA damage checkpoint signaling (14)
Aspect: biological process
Evidence codes: IBA biological aspect of ancestor; ISS sequence or structural similarity

Genes annotated directly (1):
- PLK3 (polo like kinase 3): involved in, ISS; IBA

Further genes annotated to more specific terms (14):
- RPS27L (ribosomal protein S27 like)
- WAC (WW domain containing adaptor with coiled-coil)
- RFWD3 (ring finger and WD repeat domain 3)
- TRIAP1 (TP53 regulated inhibitor of apoptosis 1)
- RPA2 (replication protein A2)
- PRKDC (protein kinase, DNA-activated, catalytic subunit)
- CDK2 (cyclin dependent kinase 2)
- FBXO31 (F-box protein 31)
- CCND1 (cyclin D1)
- DGKZ (diacylglycerol kinase zeta)
- MUC1 (mucin 1, cell surface associated)
- SDE2 (spliceosome associated SDE2)
- TP53 (tumor protein p53)
- CDKN1A (cyclin dependent kinase inhibitor 1A)
